DNA replication preinitiation complex assembly
Mus musculus, Gene Ontology annotations

The aggregation, arrangement and bonding together of a set of components to form the DNA replication preinitiation complex, a protein-DNA complex that is assembled at DNA replication origins as part of initiation of DNA replication. The complex consists of proteins that initiate the DNA binding, melt the helix and enable helicase activity.

Identifier: GO:0071163
Synonyms: DNA replication preinitiation complex formation; pre-IC complex assembly
Parent terms: is a cell cycle process; is a protein-DNA complex assembly; part of nuclear DNA replication
Child terms with annotated genes: CMG complex assembly (1); mitotic DNA replication preinitiation complex assembly (1)
Aspect: biological process
Evidence codes: IEA electronic annotation; ISO sequence orthology

Genes annotated directly (2):
- Cdt1 (chromatin licensing and DNA replication factor 1): involved in, IEA; ISO
- Gmnn (geminin): involved in, ISO

Further genes annotated to more specific terms (2):
- Cdc45 (cell division cycle 45)
- Donson (downstream neighbor of SON)
